Abnormal Vertebral Pedicle Morphology MP:0004604
Mus musculus, Enrichr library MGI Mammalian Phenotype Level 4 2024

Set type: genes associated with a phenotype
Resource: http://www.informatics.jax.org/

Genes (9):
- Pax1 (paired box 1)
- Acp2 (acid phosphatase 2, lysosomal)
- Mesp2 (mesoderm posterior 2)
- Rpl38 (ribosomal protein L38)
- Evc (EvC ciliary complex subunit 1)
- Grhl3 (grainyhead like transcription factor 3)
- Scube3 (signal peptide, CUB domain, EGF-like 3)
- Ripply2 (ripply transcriptional repressor 2)
- Cep57 (centrosomal protein 57)
